Compounds and their targets, DGIdb
Organism: Homo sapiens
Each line gives the genes, then the name.

EGLN1 (TTD) -> US9340511, 7
EGLN1 (TTD) -> US8598210, Table XV, 5
EGLN1 (TTD) -> US8921389, 22
EGLN1 (TTD) -> US9409892, 148
EGLN1 (TTD) -> US10149841, Compound 19
EGLN1 (TTD) -> US8921389, 1
EGLN1 (TTD) -> US8921389, 123
EGLN1 (TTD) -> US9409892, 136
EGLN1 (TTD) -> US9409892, 19
EGLN1 (TTD) -> US9422240, 1-282
EGLN1 (TTD) -> US9422240, 1-286
EGLN1 (TTD) -> US9422240, 1-298
EGLN1 (TTD) -> US10149841, Compound 1
EGLN1 (TTD) -> US10149841, Compound 9
EGLN1 (TTD) -> US8921389, 2
EGLN1 (TTD) -> US8921389, 210
EGLN1 (TTD) -> US9340511, 5
EGLN1 (TTD) -> US8598210, Table XV, 1
EGLN1 (TTD) -> US8598210, Table XV, 4
EGLN1 (TTD) -> US9422240, 1-297
EGLN1 (inhibitor; ChEMBL, GuideToPharmacology) -> ENARODUSTAT
EGLN1 (inhibitor; ChEMBL, GuideToPharmacology, TdgClinicalTrial); EGLN2 (inhibitor; ChEMBL, GuideToPharmacology, TdgClinicalTrial); EGLN3 (inhibitor; ChEMBL) -> VADADUSTAT
EGLN1 (inhibitor; GuideToPharmacology) -> DDO-3055
EGLN1 (inhibitor; GuideToPharmacology); EGLN2 (inhibitor; GuideToPharmacology); EGLN3 (inhibitor; GuideToPharmacology) -> COMPOUND 6EE [PMID: 22364528]
EGLN1 (inhibitor; GuideToPharmacology); KDM5C (inhibitor; GuideToPharmacology); KDM2A (inhibitor; GuideToPharmacology) -> IOX2
EGLN2 (PharmGKB); CYP2A6 (PharmGKB) -> 3-hydroxycotinine
EGLN2 (inhibitor; GuideToPharmacology) -> DESIDUSTAT
EGLN3 (TdgClinicalTrial); EGLN2 (TdgClinicalTrial); EGLN1 (TdgClinicalTrial) -> FG-2216
EGR1 (DTC) -> GENIPIN
EGR1 (inhibitor; ChEMBL) -> BRIVOLIGIDE
EHMT1 (inhibitor; GuideToPharmacology); EHMT2 (inhibitor; GuideToPharmacology) -> UNC0638
EHMT1 (inhibitor; GuideToPharmacology); EHMT2 (inhibitor; GuideToPharmacology) -> UNC0642
EHMT1 (inhibitor; GuideToPharmacology); EHMT2 (inhibitor; GuideToPharmacology) -> A-366
EHMT2 (DTC) -> GNF-PF-2059
EHMT2 (DTC) -> GABACULINE HYDROCHLORIDE
EHMT2 (DTC) -> CYCLOPHOSPHAMIDE
EHMT2 (DTC) -> IMETIT DIHYDROBROMIDE
EHMT2 (DTC) -> CYCLOPIAZONIC ACID
EHMT2 (DTC) -> L-CYSTEINE SULPHINIC ACID
EHMT2 (DTC) -> TCMDC-125149
